# muscular dystrophy-dystroglycanopathy type B6

Organism: Homo sapiens
Source: Rat Genome Database disease ontology annotations
Evidence codes: IAGP association of genotype and phenotype; ISS sequence or structural similarity

A congenital muscular dystrophy characterized by autosomal recessive inheritance of muscular dystrophy with mental retardation and structural brain abnormalities that has material basis in homozygous or compound heterozygous mutation in the LARGE gene on chromosome 22q12.

Genes annotated directly (1):
- LARGE1 (LARGE xylosyl- and glucuronyltransferase 1): IAGP from ClinVar; IAGP from OMIM; IAGP from ClinVar PMID:12966029; 9 more

Identifier: DOID:0110637
Synonyms: congenital muscular dystrophy-dystroglycanopathy with impaired intellectual development, type B6; congenital muscular dystrophy-dystroglycanopathy with mental retardation, type B6; congenital muscular dystrophy, LARGE-related; congenital muscular dystrophy, type 1D; MDC1D; MDDGB6
Parent terms: is a autosomal recessive disease; is a muscular dystrophy-dystroglycanopathy type B; is a intellectual disability
